Disease: autosomal dominant nonsyndromic deafness 69
Species: Mus musculus
Database: Alliance of Genome Resources disease annotations
Description: An autosomal dominant nonsyndromic deafness that has material basis in mutation in the KITLG gene on chromosome 12q21.
Identifier: DOID:0110590
Synonyms: autosomal dominant deafness 69; AUTOSOMAL DOMINANT NONSYNDROMIC HEARING LOSS 69; DCUA; Deafness, autosomal dominant 69, unilateral or asymmetric; DEAFNESS, CONGENITAL, UNILATERAL OR ASYMMETRIC; DFNA69
Parent terms: is a autosomal dominant nonsyndromic deafness
Evidence codes: IEA electronic annotation

Associated genes (1):
- Kitl (kit ligand): implicated via orthology, IEA based on KITLG (Hsa)
